Organism: Homo sapiens
Source: Harmonizome dataset ENCODE Transcription Factor Targets (part 2 of 4)
Set type: transcription factor
Association: target gene-transcription factor associations by binding of transcription factor near transcription start site of gene
Measurement: transcription factor DNA-binding by ChIP-seq

Genes, continued:
CENPE, CREB3, MRPL39, GNE, CEP250, SIX5, COMMD4, MIR604, LGMN, PPP1R3D, DAP3, C2orf42, LOC100505795, RAB28, NUBPL, SNHG9, C1orf74, CD44, KNG1, SERPINA11, MIR539, MIR1205, MIR196A1, LRRCC1, BPIFB2,
SCG3, SEPTIN8, NOC3L, ZBTB10, LY75-CD302, SEC31A, ELOVL6, PTCHD3, WDR6, NGLY1, RPL23AP32, SAP30L, OSCAR, SDAD1, MIR301A, SNORD48, ISCU, FANCI, FAM174C, PLAG1, PFN1, RB1, PUS3, MARCKS, KRTAP21-1,
ETV1, MIR3688-2, PALM3, PPP1R14B, SRL, APOA1, SGMS1, SNORD71, RITA1, PIP4K2B, FAHD1, DANCR, GOLPH3L, IGFBP1, C14orf119, NELFCD, DNAJC30, THBS1, SPATA6L, PAXBP1, ZBTB7B, TM2D2, GRIK1, MRPL10, ASPA,
SH3GLB1, FZR1, NHEJ1, ATAD3A, DEFB110, AKT1S1, KLHL20, MAD1L1, PIP5KL1, PAIP2, EVI5, ATP7B, TRHR, LOC554206, SOX2-OT, AKR1C1, LYZL1, CYB5D1, OXA1L, HLTF, KDM2B, ETV5, HTATSF1, ABRAXAS1, NCAPH2,
ITSN1, PPP3R1, KLC1, SRSF4, EXOC4, CBX1, POLR1G, RPS6KB1, DEFA10P, POFUT1, ADGRG6, SAP30BP, UTP20, TMX2, TBC1D2, MRS2, EDEM2, ZNF32-AS3, CTSL, MATR3, ZNF44, FDXR, CCDC34, GCDH, OSCP1,
CAPN15, ANTXR2, POLR2C, SLC23A1, GLYCTK, ASB13, SLC35F2, SOX18, TSPOAP1, MYOM1, REL, CBFA2T2, KIF13B, BCAR3, DNAI7, RHOG, MIR4280, KLF13, KIF18B, KLHL11, RIDA, SMC4, TSHZ1, SCFD2, SMG9,
SHLD1, STAT5A, CNRIP1, ZNF444, FXR1, LOC648691, POLG, MANSC1, PHLPP1, OCEL1, ABCC10, MPV17L, KIAA0408, REX1BD, SLC38A7, DNAJB4, SKP2, RDH10, PIBF1, TPD52L2, CYP20A1, RPUSD2, DR1, BCL9, IL2RA,
UGT2B4, ANKFY1, ACVRL1, LRIF1, CENPT, RPL36A, NBPF1, RARB, CCDC88B, MPHOSPH10, LNX1, PTK6, GTPBP4, NAA25, MAP1LC3B, SCARNA1, MIR4521, DDX18, COA4, TMEM74B, ZNF280C, POU4F1, DENND4C, LOC151475, G2E3,
WDR45, FLJ37201, SPATA20, STX16, YJU2, PRRC1, SLC25A53, SNORA4, EXOSC3, DUSP7, DTL, SNORA78, MIR548H2, SERBP1, LATS1, CPO, ZNF43, RPL5, PIK3CA, PDSS2, PPP1R12C, VEZT, NUP160, THUMPD3, SYT16,
KGD4, HNMT, ELMO2, GCNT1, SNHG12, HPD, LOC100131655, NUDT21, FRK, DNAJB6, ZNF251, BEST1, ITGB1BP1, CCL5, SLC3A2, METAP1D, BIRC2, PRKCE, ARPC4, ADGRE1, CAPN11, FAF1, CDK15, NPLOC4, ANAPC1,
SETD3, TSLIG1, TRIM59, OR8B4, DPP9, KPNA6, ABCA11P, CABYR, BOP1, CEP350, KAT6A, GRINA, ATP1A1, TWF2, SNORD46, BMPR2, ADAMTS8, CNBP, SERPINH1, ZKSCAN1, WDR7, GGT7, AFG3L2, BCAS2, ITGB5,
RAB8B, IGFBP4, CITED4, MAGOHB, POC1B, BYSL, DYNC2I1, BCAS1, CBX4, FAM218A, CEP19, C11orf91, TEN1, BLMH, ACAA2, DOCK11, LMLN, PSMB6, JOSD1, BTBD3, SNX29P2, ERCC6L2, GOSR2, CNPPD1, SEC11C,
PPP1R1C, PSPH, RHOC, CALML4, OGFOD1, PCGF5, FBXL5, MIR1-2, MIR4633, RIF1, RPL17, USPL1, GSR, NDC80, TPCN2, SPTSSA, METTL13, HSPE1, NEIL2, DSCR4, IGSF21, MAML2, NUP85, TCTN2, TCEANC,
LSM14A, MIR181A2HG, DNAAF5, L3MBTL4, ETV2, NTPCR, ZNF284, RNF38, LRSAM1, SPRED2, PROSER1, AP1AR, DOK2, PCED1A, BAIAP2L2, USB1, RMI1, COQ2, ASCC3, PRKCD, CENPW, MGST2, DDX12P, UBA7, UBP1,
PLCG1, MACROD2-AS1, COQ6, TIMM44, ZC3H3, PCCA, SLC9A9, CNOT2, PLPP2, MCRIP1, MSANTD2, TINF2, MRPL22, SLC31A1, GNB2, TTC41P, SELPLG, ZNF616, LOC100506023, ADAMTS18, ZSCAN20, ZNF574, LZTR1, DNAJB1, ADH5,
SNHG20, TTBK2, EEFSEC, LIPH, PGD, ARHGAP25, AMBRA1, ERBB3, KANSL1L, HCFC1R1, STX17, DCLRE1A, CIAO1, EEIG2, LOC100506548, CD163, DCDC1, TNFRSF11A, RRBP1, CEPT1, NLRP11, TBCE, HADHB, CFH, GJD3,
YEATS4, URM1, SNORA80B, RBIS, DOT1L, TNFRSF25, BDP1, MSL2, WASH2P, DHFR2, ATF3, UCKL1, MIR1324, SNORD42A, SEC24A, GPBP1, ARID2, SIDT2, FBXW12, MIR199B, TMEM91, ZCCHC17, BCKDK, SLC25A12, SRSF11,
SMIM20, SCP2, THUMPD2, TMEM37, TFPT, MACROH2A2, TENM2, B3GALNT2, NAB2, MIR3615, SLC16A5, NUCB1, CAPG, EXOSC1, SNRPA1, PSMB1, PLS1, FAM133B, GLS, CCDC186, CSK, TTC21B, LPCAT2, ITIH1, NKIRAS2,
SLC6A6, ACSS1, MTR, TEX261, MAPKBP1, AGBL3, SMAP1, CA11, ITGB8, DBI, ZNF136, ZNF564, RCC1, RRP36, GEMIN7, LPIN2, SLC45A4, UBXN6, DDA1, ZFAND3, CFI, MCEE, RAD1, SIPA1L3, SNORD89,
HEPH, MIR365A, ADIRF, CAPZA2, CHD2, GDI2, KLHL38, TMEM278, B4GALT1, MAPRE3, BRINP1, FKBP3, LOC100507424, ABCA15P, NCAM1, PRR34, ZNF585B, ZNF527, PDXK, NR6A1, MICU3, ERGIC3, CCS, MIR449C, SLC38A2,
POLR3B, PLCB1, HIBCH, FUT1, KBTBD8, SLC44A5, SLC35E2A, MIR1243, ACTB, PAICS, LOC100506085, SLC25A4, PIEZO2, UTP15, MIR1260B, GPX4, ANKRD49, ZNF195, TUT7, MDC1, SNORA60, MIR376A1, RNF135, RFC5, ARL6,
SDE2, ANKS3, ORMDL3, SUGT1, MRPL17, NSMAF, RIBC1, KRT15, VPS53, SYS1-DBNDD2, SETDB2, TPH2, C22orf46P, CHRAC1, VMO1, P4HB, RPS14, LOC645513, VPS11, SNORD82, ACTR3B, DIDO1, SCIN, HINT3, PMS2,
RHBDD1, ITGA1, IMPDH1, DHRS13, AVPR2, CADM1, KPNB1, KIF5C, TRMT6, HMG20B, EPSTI1, ARID4B, WFDC3, LIN28B, HSPD1, ACTMAP, MIR192, MIR4665, TAS2R40, PGRMC2, SULT1A2, PEDS1, KAZALD1, DGUOK, AHR,
SNORA70, MIR4803, LOC100130093, NAA35, SNORD65, OBSL1, MIR3918, CHP1, PHF5A, NFYA, TUT1, SOCS4, RPL35A, SIKE1, SYNRG, SUGP1, CCT6A, CMSS1, EEF2, ALDH1A1, CALM2, TCF3, DLG1, ZNF181, TMEM238,
MIR548AA1, PLPP3, RPS4X, NCAN, ALG13, OR1S1, ZNRD2, PLEKHG2, MIR558, SPTY2D1, CLTCL1, ZNF488, CBLN3, ATL3, ANKRD13C, RPL12, CASC3, THNSL1, COPB2, TBC1D19, MED1, SNRPD1, MIR760, ENY2, GOLGA7,
STIM2, LEPR, PLSCR2, H2AC8, H3C7, SEPTIN7, TBC1D20, SLU7, PANK3, ZHX2, FAM24B-CUZD1, SLC29A1, MIR148B, PHIP, DNM2, TSPYL6, ZBTB8A, SUCLG2, ZNF815P, KNOP1, CDK5RAP2, TPRN, PHB1, CLEC2B, MLLT11,
POMT1, BCAS3, RASSF3, REG4, NRN1L, RGS5, LOC148709, THOC1, NR2F1, CYTH1, ZNF3, EIF3IP1, SORBS1, TRIM46, DZIP3, GPR62, BTN3A3, TRUB2, SAMD9L, SGSM3, PRCP, LOC100288846, TRNP1, MROH7, MIR3622B,
ZNF687, WDR72, MBOAT7, ZNF384, NCSTN, HGD, IFITM3, ATF4, ITPRIPL2, DEFB115, MIR133A1, ECPAS, IL18, BLOC1S2, CD40LG, TUT4, SULT6B1, ANO3, CATIP, ROPN1L, ACKR1, SRPRA, C18orf54, FBXO22, BZW2,
SMIM14, PDIA5, NAA50, TBPL1, RAD23B, MTMR2, FUBP1, UTP18, NUDCD2, SLC2A4, DENND4A, KLHL22, MRPS31, FGL1, FAH, THG1L, DBP, SKIDA1, EMC4, ENOPH1, DDX55, GPR75, TRMT44, HSD17B2, HAUS2,
LOC643201, TSLIG2, ATP5MC2, DIP2A, ZNF555, FAM156A, RMC1, PPP3CA, ZNF598, CMC1, SSX1, BRF2, ZNFX1, TMA16, PRORP, ABCA17P, SLC25A11, LOC100289361, TGDS, RELCH, ZNF775, NTAQ1, TMED5, LINC00235, ALDH1A2,
MOB1B, NUP54, NUDT16, GPR108, MIR4503, LUZP6, FAM204A, XPO4, RUNX1-IT1, LOC100289495, SULT1C4, SPIDR, SYAP1, NUP210, FKBP15, GOT2, SOCS5, ALDH5A1, ASAH2B, GNA12, HSCB, MAPK12, VPS41, XKR9, AHSA2P,
ALDH3A2, NMI, TMEM9B, CASP4, STXBP3, EIF1AY, MIR3142, ZNF417, ZNF214, DCTPP1, ARMC7, AIM2, LOC81691, ZNF271P, WDR62, MOCS3, KRT77, LRRC8B, CFAP69, TMEM244, RTEL1, CLN8, MIR376A2, MIR1204, RPL19,
ZNF37A, LOC145783, PSMD8, COQ5, DNAL4, MIR3130-2, OR5K3, VPS13B, CTNND1, ACAD9, RPL18A, CCT6A2P, CAB39L, ZDHHC23, ZC3H11A, PLCXD2, OR4K2, METTL9, INF2, RTP4, MTCH1, CFAP74, YIPF1, MIR4658, ZSCAN25,
MIR423, NAF1, ELK1, CFAP418, ZNF559, ATP8A1, MMP14, HEMGN, CPPED1, MIR3154, C9orf163, RBM43, FAIM, GABARAP, ZNF275, TULP3, ADO, SPAM1, ZNF33A, CRYZL1, HGFAC, EMSY, USP5, SOCS2, FGF20,
NSUN4, TRIM56, PNPO, MED27, PPM1K, CC2D2B, LMBR1, FCGRT, PKLR, PLEKHA5, MECP2, SERTAD3, TMEM165, HMGN2P46, BANP, LINC01011, NTN4, ZNF749, TRIM14, MIR301B, DUSP21, GUF1, ASXL2, NEDD8, BARD1,
SLC67A2, OR1J1, POLK, ZNF449, SYS1, JOSD2, ACIN1, RBCK1, PSMG2, NDUFC2-KCTD14, ARHGAP5, H1-0, H2AZ2, RFESD, NME9, ENO1-AS1, PPBPP2, SH3RF1, HYAL3, CBX3, NAPB, WDR36, DNAH8, MARCHF6, MIR4523,
AP3B1, GTF2H3, CDIN1, ARHGAP28, HRG, NR4A2, TSPAN9, GSPT1, PSMA7, NCOA4, NAXE, WRNIP1, SLC34A3, RCAN3AS, SNORA74A, WT1-AS, SHBG, ARFIP2, TOPORS, PRH1-PRR4, RNF139, ZFP36L1, MAFG-AS1, TROAP, RTL10,
PFDN2, RNF123, SNHG4, CALU, CKS2, KBTBD4, ZNF345, CPEB2, CENPQ, DTYMK, ADAT3, RPS26, SLC12A7, DCAF8, SELL, SMCO3, PRMT3, RNF41, DNAJC13, ARIH2OS, NDUFA5, SNORD32A, STARD4, ARMC1, NPHP3-AS1,
PALMD, CASTOR1, SON, CCDC150, CIMAP1C, DDX3Y, PRCC, TOR1AIP2, MIR3122, KRT18, CARD8-AS1, SIN3A, MKLN1, STMP1, USP47, SSC5D, HMGCL, ATP5PF, PSMC5, SLC49A4, TYW1B, HNRNPUL2-BSCL2, SLC6A19, ABHD10, NAA80,
ACOT1, MYCBP2, RBM17, TBX10, SETBP1, RFLNA, MIR92A1, WDSUB1, SLC28A1, PLSCR3, AASDH, OR5AU1, SLC25A40, ENPP5, ADHFE1, MIRLET7I, HNRNPA1L2, MRPS18A, SRXN1, REPS1, MIR3189, PUF60, KRTAP10-6, AP4E1, KATNB1,
CSRNP3, TRIM38, PPP2R3C, SRGAP3, BBS5, MIR632, NDUFS1, HELB, EIF1, ZNF552, FASTKD2, CDC6, H2BC26, MIR2110, TINAGL1, ENDOV, TM4SF19, LINC00310, MSH6, HBD, LPGAT1, MIR3150A, LBR, CCT4, PDCL3,
ADAT1, UQCC3, PPM1D, IZUMO1, LIN9, LRRN2, MON1B, TNFRSF10D, MOB3C, H2BC15, HOXA11-AS, AGPAT5, KRTAP3-1, HMBS, OSR1, WDR4, SNHG3, COX6C, LRP4, SBDS, RPS10-NUDT3, ATP5PD, TPMT, NLE1, DNAH6,
CCDC142, SEC61G, SCARNA20, RTN4, SDHB, SNORD34, MIR193B, SORL1, ZFP91, PHGR1, SSR4, TOR1A, PSMD7, FXR2, KIAA0319L, CSNK1G3, PPP1R9A, CBX8, TFPI, MIR30B, SS18L2, PSMD12, KLHL25, FOSL1, UFSP2,
SPN, SFXN2, CRY1, FAM229B, YIF1B, ZSWIM2, COL16A1, DTX3L, N4BP1, DKFZP434A062, ZNF217, RAP2B, CFAP410, FERMT3, UBE2F, LYVE1, NEMP1, CENPF, ORMDL1, BCAR1, RASAL2, CHCHD1, LAMTOR5, PLA2G2A, VPS45,
SSU72, OTUD3, LOXL3, RNF115, PODXL2, NGEF, CDK14, HNRNPUL1, FSBP, AXDND1, WBP4, IGFBP5, PSMC2, ASH1L, LOC401177, CCDC158, PIR, SWAP70, CCNB3, TRIM44, PSMA6, SLC30A7, SEPTIN7P9, GOLPH3, ARL4D,
APOA2, OR10A4, RP1, HNRNPLL, SNORD54, LAMB1, MAL2, PDE12, RAD21-AS1, LINC00474, XRCC2, IMMT, GPHB5, SIRT2, RIPOR3, ABCB8, CELA2A, ANAPC16, ACTR3C, CDKN2C, ASPSCR1, SNX24, SLC7A8, ZNF865, LOC150776,
PSMF1, MICOS13, WEE1, DEPP1, ATP6V0C, PI4K2A, PEX12, CYB5R4, TMSB10, SCYL3, NCBP2, PI4KA, CROCCP2, LARP1B, GIMAP8, IKZF1, RPP38, PRKACA, EHD2, ZNF850, CHMP6, CCDC88A, B3GNT1, RBM15, MIR3660,
PDE6C, IP6K1, FASTKD4, LENEP, ARB2A, YIPF5, RHOT1, APBA3, CLPB, TOB2P1, GCHFR, HARS1, MTREX, FLJ42102, ACSM1, GNG8, GP1BB, LCLAT1, NAT10, SH3BP2, MIR1288, UBE2J1, OR2F2, ACSM5, GFPT1,
ZNF646, ULK1, SLFN12, HMGA1, NDUFS8, TMEM258, PLN, RRM2, RPLP1, SLC5A11, RNPC3, KEAP1, HMGXB4, MIR93, GLRA1, SPRYD4, SERPINA7, STRN3, ZNF513, CDNF, DHODH, KCNJ13, ZBTB11, SCN9A, CSGALNACT2,
H2BC13, ARMH1, SF3A2, ZNF487, DUS4L, MAPKAPK5, WHAMM, DNPH1, CEBPE, GALM, UBE2D2, ART4, TTC9C, SNORA66, BRD8, OGN, SPATA2, HGS, OSER1, MRPS14, SOCS7, WASHC4, CDK5, PYROXD2, NIPAL1,
HELLS, P2RY12, ARFGAP1, PLEKHA3, TLN1, AP3S1, ARL6IP6, GLIPR1L2, LIM2, UBC, ZNF133, TIMCC, DNAJC24, TLR6, FBXO11, CEP95, USP22, RAP1GDS1, ZNF267, SLBP, CCNG1, SNORA17B, MYLK-AS1, DAAM1, ARHGEF10,
MIR3960, WDR55, FERMT2, ZNF319, LOC389332, TMEM106B, PFDN4, DNAJC9, CALB1, PINK1, CMC2, MAGI2-AS3, LINC02694, MIR4727, RAB11FIP1, CDKL1, ADAM20P1, MIR4449, IPMK, GPM6B, LSM4, FRG1, LMAN2L, ABCC5, NUTF2,
FOS, RPS12, SLC26A10P, ZC3H7A, CNPY3, IL6R, APBB1IP, KMT2D, IK, PCF11, SPMIP3, ZNF711, FMNL2, KLHL28, TYW3, MTPN, RPL34, SNRPA, TOMM20, HBS1L, SPTBN1, NUDT12, CSKMT, NCR2, PRG3,
WDPCP, RPL7, AFTPH, ATG101, MEAF6, E2F3, KCNG3, EAPP, GPR149, CLCF1, PTGES3, KYAT3, ERVV-1, OLMALINC, P2RX4, NOL11, CCDC59, SLC35B2, SYF2, GEMIN8, FEM1A, SLC35G6, QRSL1, FAM149B1, SLC67A1-AS,
NSL1, RAD9A, NDUFS4, IDH1, SLC39A5, LZTFL1, SNRPB, VPS9D1, FAM168A, AIG1, POT1, GOLGA2, DNAAF19, U2AF2, LMO4, SMIM12, CPT1A, SNORD12C, MEIS1, ZNF222, PGAM1, GART, AFG1L, HACD1, HES1,
TMED7-TICAM2, BRF1, SNORD18C, NRBF2, ADSS2, XPO6, LRRC8A, KPNA3, PNP, FTSJ1, TSPYL4, WHRN, SLC9A8, NEFH, BOC, KIAA1328, CA14, PCDHGB1, PRPSAP2, DFFA, KLKB1, SNORA16B, PSMG4, MICAL2, FNDC3A,
NECAP1, TOMM70, MTERF3, SARS1, EIF2S1, POP5, TNFRSF10C, FGFBP3, TRIM6-TRIM34, MIR3184, G6PC1, ZNF526, MRPS35, EXTL3, PSMD9, PMVK, SARAF, VEPH1, GDE1, MRI1, NPHP3-ACAD11, CCDC102B, GEMIN4, TCF25, UBQLN1,
NIBAN1, TRADD, FAM135A, GP2, ERH, SYP, H3C12, MOB1A, ISCA1, PRR11, HAAO, MIR1276, CHCHD4, PON2, PSRC1, CNOT4, H3C4, RBP4, SLCO6A1, HSPH1, RARA, CASP8, KTI12, CDK1, ZNF263,
ERCC6, ACSM4, CNOT10, LINC00652, RNF26, CENATAC, MORF4L2, ACBD3, CIP2A, SNORA16A, PDZD7, SOX12, MED10, EXOC5, LOC285768, SULT2A1, ASXL1, MIR548F4, MORN5, ICA1, ORC5, GRK3, CHAF1A, CRAMP1, UBE2L6,
PPIE, HEPN1, ASB9, GMPPA, RWDD2B, DSTYK, SINHCAF, ULK4, SNTB2, TUBA1A, CTTNBP2NL, ZNF143, ATP8B5P, LRRFIP2, TRA2A, PRIMPOL, TSN, IWS1, CALM3, NID1, FBXL15, PIP4K2A, TAF5, PHLDA1, SFXN3,
RBM4B, EXPH5, MIR521-2, SMAD2, ZNF225, MIR106A, PLGRKT, UBE2D1, CPNE8, SUB1, GPATCH11, SSR1, UNC79, OCIAD1, EIF2B3, FBXO30, FKBP2, ZMYND8, VPS72, IVNS1ABP, TCOF1, USP9X, CIRBP-AS1, MMP19, SLC26A2,
AHSG, XIST, DNAJC21, DRAM2, MIR3678, ATP1B1, CDK7, FBXO48, CCND3, B3GNT4, SIL1, CHGA, LOC731424, CA1, PAPSS2, FBXO4, NUP42, ANKRD11, IER3, IKZF5, AHCTF1, TXNDC5, DHX29, MON1A, HBP1,
RAB5A, HECTD3, MIA2, DCAF12, LOC440028, UTP4, STAR, MIDN, ASB9P1, PHB2, ITGA10, DCUN1D4, CNGB1, USP36, CFL1, PNPLA8, CIAO3, SYNGR4, PPP2R5B, NOL8, TNFRSF17, CLSTN3, F11R, C2CD4A, RRAS,
CAVIN2, FLYWCH2, CDH8, ZC3H12D, CNP, SDHAF1, TRAM2, NADK2, EEF1G, USP49, PTOV1, RLIG1, ETV6, XPNPEP3, MMADHC, CNKSR3, FBXL22, ZNF74, GAL3ST4, DCAKD, LMNTD2, LOC284788, MINDY2, USP3, ELOA,
ZBTB37, IL36A, FAM199X, ABCG2, MT1E, COPS7A, SNX16, OR5AN1, SLC2A11, TPRG1L, GRK7, RNASEK, ACBD5, KLRA1P, IGF2BP3, GORASP1, TIPRL, ANAPC13, SERPINB1, MIR3926-2, TGFBR3, NPM1, ROCK1P1, MCL1, BCLAF1,
VPS16, EPHA10, BUB1, NECTIN2, MAGEA12, GORASP2, CNOT6, SLC13A3, NET1, DDX3X, HDDC2, ZNF670, BORCS7, SLC25A45, ZNF713, LOC100507346, PPP1R42, CUL1, TEDC1, CD320, GP6, RNASEK-C17orf49, MFGE8, SDHC, NMNAT1,
SLC25A52, SNORD45B, NCOR1, AHI1, KHK, KRT25, TOMM7, SLC33A1, SCAMP3, SLC13A4, APOLD1, OPA3, PIP4P1, PHKA2, NDUFS2, MEGF8, DEFB134, MBLAC1, SERPINE1, ECSCR, TIGD2, CTIF, NLK, UBE2E2, MBNL3,
SREK1IP1, OR4C16, SLC16A6, SNAP29, LINC01148, TBC1D5, TMPRSS5, APOBEC1, ZNF346, RBBP5, FSIP1, BMS1P4, ODAD3, SEPTIN10, PRR12, UBE2L3, CHCHD5, ECHDC1, MIR144, CLASP1, SKIL, TCTN1, ZDHHC4, TMUB2, FYTTD1,
BLZF1, NEU4, VRK1, NPHS1, LRRC75B, FIBP, TNPO2, RBM8A, P3H4, HID1, IFT88, TMEM178A, UQCRH, GPATCH8, FAM234A, ING1, USP53, CAPN7, ANKEF1, THOC6, SCARNA11, SLC36A4, SLC30A6, DMRTA1, MIR601,
UGDH, CPA6, TSTD2, RPAIN, GAST, SCARNA16, GALNS, PDCL2, APOM, KLHDC2, MORN4, EMC7, LINC00862, MIR3679, ZNF512, KDSR, ANKS1A, RPLP2, STAT2, PLPP4, LETMD1, RHOBTB3, NRM, CLASP2, OR2T34,
MMRN2, TUBA4B, TTC17, B9D1, MORF4L1, EIF3H, CLK4, XYLB, VPS4B, NUCLEOLIN, NAIF1, CAPZA1, RGS1, MIR4645, PPP1R3E, TICRR, TAF11, GATAD2B, ITIH4, SNORD93, PEG3, ZNF189, A1BG, MAP7, ENKUR,
USP18, AIFM3, A2M, MIR629, HOXC9, TMEM98, RYK, ATG16L1, HAGH, CATSPERD, GTSF1L, CSTF1, CHTF8, STAU1, CCDC170, TMEM185B, MAT1A, FAHD2A, WDR1, SAXO6, AMZ2P1, HACD2, SYT5, NUCKS1, KIF23,
ZNF503, PSME2, ALKBH1, ZNF8, MATCAP1, NR1D1, INPP5D, ANAPC2, CARMIL1, LOC653653, PHF8, PRKACB, MTFR1, ACER2, WNT5B, PRUNE1, GARIN2, LINC03042, ZRANB3, RPS6KA5, NAA38, AP5M1, SORT1, HNRNPL, RFFL,
GSTA7P, ZNF629, UBA1, AMDHD2, SPSB3, TTTY20, DEPDC4, COPG2, ACYP2, JUNB, NUP153, CNN3, TTLL1, ZFAND5, PIM3, RBBP4, KMT2E, SENP3-EIF4A1, HTRA2, TEFM, RPP38-DT, SLC18A1, TMEM192, NADSYN1, SELENOK,
EVI2A, SNORA44, RPL24, DUSP1, MYLIP, ZNHIT6, COL11A1, SPAG1, PROKR2, PHF23, NRF1, SCAI, TM4SF19-DYNLT2B, MAPK3, MTRF1L, ZNF792, ENOX2, ZSWIM7, ZNF557, ABCD4, MRPL46, RSBN1L, DOCK1, TAFA2, AKR1D1,
ZZEF1, FAAH, IFIT1, RGS2, TMEM186, TSC2, PPP1R21, PCDHA5, CDK5RAP3, LMNB2, LOC648987, PNISR, SEC14L1, TNRC6B, ZCCHC8, MT1X, PAN2, PAN3-AS1, JKAMP, BTBD1, BUB1B, OIP5-AS1, RASGRP3, ZNF561, SAMTOR,
SNORD50B, CLOCK, SNORD28, STK35, KDM7A, FRAT2, SAYSD1, ECD, ATP5MC1, HDGFL3, AJM1, SNCG, SERP1, RHOQ, LRRC56, UQCRB, ACADM, FAF2, SRRM1, MAP1LC3B2, CFAP299, DNMT3B, C5orf24, EPO, AHSP,
DNASE2B, KY, RPRM, LACTB2, AAK1, GOPC, LCORL, STRN, CSRP1, PIPOX, TCERG1, MYOT, SNORD1A, UBR4, RFC1, SS18L1, BRD9, ARL2BP, RHOJ, SNORA61, CHCHD2, RPL26, HDAC5, PM20D1, HMGCS1,
HIGD1A, EPHB3, DDX39A, IGHMBP2, DYNC1H1, MYCN, EIF2AK3, THRAP3, LAMA5, PSMA5, SLC35A5, FAS, ZNF442, DAGLA, CAPRIN2, DEDD, FCGR2A, TRDMT1, FOXL2, P2RY1, GPR83, CTPS2, YWHAE, SMARCE1, TMTC3,
POLD4, LEAP2, ZNF281, UBE2O, SLIRP, MIR4282, MRPL44, SEC11A, MRFAP1L1, DNAAF6, INTU, PHYHIPL, SEPTIN11, MSX1, LIAS, PSMD11, KCNA1, MIR1915, STEAP2, CPLANE2, RBP1, NSRP1, TNRC18, PAPLN, PPIB,
RCSD1, ZNF799, MAPK8IP3, EXOSC6, DPYSL5, RHOF, SCAND2P, RAD54L2, FADD, NIT1, CEP120, MGC72080, EXOC8, SCFD1, TUFT1, PNCK, KDM1A, ZNF566, SART3, CHD8, PHOSPHO2-KLHL23, APOB, ANAPC5, DUSP11, RBM19,
DYNC1I2, RAD50, GPR157, IFT70B, SMAD5, WAC, UBE2F-SCLY, RPL36A-HNRNPH2, DMXL2, H4C5, EYA3, RNF126, LOC100506688, PPM1H, PTPN11, SLC38A6, SYDE2, PATL1, MRTFB, AARS1, MIR4471, APOL2, RNF168, RNFT1, SLN,
PFN2, SP2, FMO9P, SMIM26, MAGED2, WRN, LOC100130691, ZYG11A, SNORD52, FGD6, ANGEL2, GNRH1, CRTC2, CHIC2, ZSCAN9, PBLD, UQCRQ, HTR3D, RBM14-RBM4, QRFP, DHRS9, MIR4706, LYN, CRYBA2, SNORD6,
ARHGAP5-AS1, TLDC2, LMBRD2, CUL3, TNFRSF12A, IFNGR1, DNAJA3, EVL, PROC, GRWD1, AURKA, SARDH, CCT5, SLC25A39, A1BG-AS1, SLC39A9, GNPDA2, PPP1R27, DHRS11, MIR21, BRMS1L, LENG1, RAB6A, ATXN7L3B, RPPH1,
APLF, RPS3A, LOC642236, MARVELD3, SLC38A12, PAFAH1B3, FGFR2, ATP6V1G1, ABHD5, PDCL, INCENP, SPATA33, FBLL1, PGCKA1, KCTD16, ZNF324, SSR3, KLHL6, ASCC1, TRAF2, OR13A1, CTF1, IFT20, ANKRD37, PSMC3,
IL1A, ETFA, KRTCAP3, ASGR2, MRPL19, DLX1, TOP2A, CLEC9A, MPDU1, FAM227B, SLC7A11, RPS6KB2, TTC39C, ZNF28, RFK, TMEM123, WWP1, PPARGC1A, CSNK1D, COL18A1-AS1, FECH, FNDC11, TEKT3, BMS1, RPAP3,
MIR570, PRO0611, RNF32-DT, UPP1, MRO, H3C2, SNORD11, SNORD9, LPCAT3, TMPRSS12, GNPNAT1, SNX5, TRPV4, FN3KRP, CCDC148, KCTD2, MZT2B, MEAK7, ZSWIM4, ZBED8, SNORA71D, TMEM53, NEK1, SMAP2, CLCC1,
MIR1244-1, PTK2, SPART-AS1, AGBL5, TP53RK, LYSMD1, WDR24, MICALL2, SLC25A42, CKLF-CMTM1, SCAMP5, GDF9, FASTKD5, IPCEF1, TFDP2, MIR1973, LOC100128361, NANP, UBXN2B, VAPA, CCDC61, ARPC4-TTLL3, SNRNP70, TAF13, KCTD6,
PIN4, ATP2B4, GFOD3P, SWT1, PHOSPHO2, THBS3, ACTR1A, NRG4, SNRPE, SLC15A4, RXRA, SLC68A1, CDKN2AIP, ZDHHC3, GTF2I, CHDH, ELL, C20orf203, CDK2AP1, ZNF595, POLR1F, PPIH, OTUD6B, SAMD8, CCDC7,
GJA10, DOCK4, RNF151, RB1CC1, NCAPG, AURKAIP1, SUCO, CEP192, MRPL34, DNAI4, BICDL3P, EXOSC4, RPS19, USP1, MIR589, SKA3, CDC42EP1, PUM1, KRT10, RAB39A, CASP8AP2, SNTA1, MST1R, ECI2, H2BC12,
SMG5, TNPO3, ZNF619, TTC14, TSEN34, TTC9B, CRBN, FBF1, ZKSCAN3, SMARCC1, RSPH3, ABHD2, LIPT1, RASGEF1C, FARP2, EIF1AD, GBP6, KHSRP, MVK, FAM181A, PCK1, IGF1R, TSPAN5, TSNAX, TMEM45A,
ADAM17, ECSIT, CHCHD3, CEBPZ, ARCN1, SLC4A1AP, KRT10-AS1, CTCFL, TUBA4A, C9orf85, GBF1, UBB, TEX9, DOHH, MS4A5, PRPF38A, ANXA2, MAZ, SLC17A5, PRDX6, RASSF7, DDIAS, DAGLB, RSL24D1, TCIM,
PIM1, MKRN2, LOC100507053, MAX, CX3CL1, TMEM164, PLOD3, PSMD10, TGIF2-RAB5IF, CS, ERCC5, C11orf24, PDE1C, AGO3, CDKN1A, ENTPD7, CHEK2, TUBA1B, SPHK2, CD14, HSPBAP1, FDX2, ARHGAP18, COBLL1, CYRIB

Gene list: MAFF
v-maf avian musculoaponeurotic fibrosarcoma oncogene homolog F. The protein encoded by this gene is a basic leucine zipper (bZIP) transcription factor that lacks a transactivation domain. It is known to bind the US-2 DNA element in the promoter of the oxytocin receptor (OTR) gene and most likely heterodimerizes with other leucine zipper-containing proteins to enhance expression of the OTR gene during term pregnancy. The encoded protein can also form homodimers, and since it lacks a transactivation domain, the homodimer may act as a repressor of transcription. This gene may also be involved in the cellular stress response. Multiple transcript variants encoding two different isoforms have been found for this gene. [provided by RefSeq, Jun 2009] (NCBI Entrez Gene Database, 23764)
Link: http://www.ncbi.nlm.nih.gov/gene/23764
